Organism: Mus musculus
Source: Enrichr library MGI Mammalian Phenotype 2017
Set type: genes associated with a phenotype

Genes (22):
Ighmbp2, Ltbp4, Mrtfa, Pdcd1, Ywhae, Phc1, Nrg1, Fes, Mir22, Mir1a-1, Bcl6, Hbegf, Hnrnpa1, Speg, Hoxb4, Nprl3, Myl2, Fgf16, Adgrg6, Lmod2, Esr2, Scn5a

Set: MP:0008022 dilated heart ventricle
